Organism: Homo sapiens
Source: Harmonizome dataset GO Biological Process Annotations
Set type: biological process
Association: gene-biological process associations from curated gene annotations
Measurement: association by literature curation

Genes (15):
TRIM21, MID2, TRIM13, TRIM15, TRIM32, TRIM26, PML, TRIM35, TRIM5, TRIM28, TRIM8, TRIM27, TRIM56, TRIM11, TRIM25

Gene list: negative regulation of viral release from host cell
Any process that stops, prevents or reduces the frequency, rate or extent of viral release from host cell. (Gene Ontology, GO_1902187)
Link: http://amigo.geneontology.org/amigo/term/GO:1902187
